regulation of catalytic activity
Xenopus laevis, Gene Ontology annotations

Any process that modulates the activity of an enzyme.

Identifier: GO:0050790
Synonyms: regulation of enzyme activity
Parent terms: is a regulation of molecular function
Child terms with annotated genes: positive regulation of catalytic activity (21); negative regulation of catalytic activity (13); regulation of hydrolase activity (11); regulation of transferase activity (23)
Aspect: biological process
Evidence codes: ISS sequence or structural similarity

Genes annotated directly (2):
- sh3bp4.S (SH3-domain binding protein 4 S homeolog): acts upstream of or within, ISS
- sh3bp4.L (SH3-domain binding protein 4 L homeolog): acts upstream of or within, ISS

Further genes annotated to more specific terms (36):
rap1gds1.L, usp44.L, phactr4.L, topbp1.L, azin2.S, ube2s.S, pabpn1.S, traf6.S, popdc1.S, traf6.L, spdyc.L, mad2l2.S, ube2s.L, usp44.S, rtraf.L, tifa.S, dvl2.L, epha4.S, banf1.S, zgpat.L, rap1gds1.S, gckr.L, phactr4.S, dennd1a.S, atpsckmt.S,
epha4.L, rgs1.L, apc.L, pabpn1.L, fzd4.S, banf1.L, fbxo5.S, popdc1.L, spdyc.S, fbxo5.L, pik3r5.S
